NR2E3 (nuclear receptor subfamily 2 group E member 3)
Homo sapiens, GTRD 20.06

Method: at least one ChIP-seq meta-cluster of the factor in the promoter, -1000 to +100 bp from the transcription start site

Bound genes (11):
AC026124.2, ADPGK-AS1, APBB3, ATPSCKMT, EPS8, FAM20B, KANSL1, PPIB, SLC35A4, STX7, XPNPEP1
